negative regulation of inner ear receptor cell differentiation
Bos taurus, Gene Ontology annotations

Any process that stops, prevents or reduces the frequency, rate or extent of inner ear receptor cell differentiation.

Identifier: GO:2000981
Synonyms: negative regulation of inner ear hair cell differentiation
Parent terms: is a negative regulation of mechanoreceptor differentiation; is a regulation of inner ear receptor cell differentiation
Regulates: negatively regulates inner ear receptor cell differentiation
Aspect: biological process
Evidence codes: IEA electronic annotation

Genes annotated directly (1):
- HES1 (hes family bHLH transcription factor 1): involved in, IEA
